Organism: Xenopus tropicalis
Source: Alliance of Genome Resources disease annotations
Evidence codes: IEA electronic annotation

Associated genes (1):
- naa20 (N(alpha)-acetyltransferase 20, NatB catalytic subunit): implicated via orthology, IEA based on NAA20 (Hsa)

Disease: autosomal recessive intellectual developmental disorder 73
An autosomal recessive intellectual developmental disorder that is characterized by global developmental delay with hypotonia and mildly delayed walking, impaired intellectual development with poor or absent speech, and mildly dysmorphic features and that has material basis in homozygous mutation in the NAA20 gene on chromosome 20p11.
Identifier: DOID:0081233
Synonyms: MRT73
Parent terms: is a autosomal recessive intellectual developmental disorder; is a Muscle Hypotonia
